# Cul2-RING ubiquitin ligase complex

Organism: Mus musculus
Source: Gene Ontology annotations
Aspect: cellular component
Evidence codes: IBA biological aspect of ancestor; IDA direct assay; IEA electronic annotation; ISO sequence orthology; ISS sequence or structural similarity

A ubiquitin ligase complex in which a cullin from the Cul2 subfamily and a RING domain protein form the catalytic core; substrate specificity is conferred by an elongin-BC adaptor and a SOCS/BC box protein.

Genes annotated directly (20):
- Appbp2 (amyloid beta precursor protein binding protein 2): part of, IDA PMID:35978186; ISS; IBA; IEA; 1 more
- Arih1 (ariadne RBR E3 ubiquitin protein ligase 1): colocalizes with, ISS; IEA; ISO
- Asb4 (ankyrin repeat and SOCS box-containing 4): part of, IDA PMID:17636018; IEA; ISO
- Commd1 (COMM domain containing 1): part of, ISS; IEA; ISO
- Cul2 (cullin 2): part of, IDA PMID:16129783; IDA PMID:35978186; IBA; IEA; 1 more
- Elob (elongin B): part of, IBA; IEA; ISO
- Eloc (elongin C): part of, IEA; ISO
- Fem1a (fem 1 homolog a): part of, ISS; ISO
- Fem1al (fem-1 homolog A like): part of, ISS; ISO
- Fem1b (fem 1 homolog b): part of, ISS; IEA; ISO
- Fem1c (fem 1 homolog c): part of, ISS; IEA; ISO
- Glmn (glomulin, FKBP associated protein): part of, ISO; IEA
- Klhdc10 (kelch domain containing 10): is active in, ISS; IEA; ISO
- Klhdc2 (kelch domain containing 2): is active in, ISS; IEA; ISO
- Klhdc3 (kelch domain containing 3): is active in, ISS; ISO
- Lrr1 (leucine rich repeat protein 1): part of, IEA; ISO
- Rbx1 (ring-box 1): part of, IEA; ISO
- Vhl (von Hippel-Lindau tumor suppressor): part of, IDA PMID:16129783; ISO
- Zer1 (zyg-11 related, cell cycle regulator): part of, ISS; IBA; IEA; ISO
- Zyg11b (zyg-ll family member B, cell cycle regulator): part of, ISS; IBA; IEA; ISO

Genes annotated directly: part of, IBA; ISO (16):
- Elobl (elongin B-like)
- Pramel11 (PRAME like 11)
- Pramel15 (PRAME like 15)
- Pramel16 (PRAME like 16)
- Pramel19 (PRAME like 19)
- Pramel21 (PRAME like 21)
- Pramel24 (PRAME like 24)
- Pramel28 (PRAME like 28)
- Pramel30 (PRAME like 30)
- Pramel31 (PRAME like 31)
- Pramel40 (PRAME like 40)
- Pramel41 (PRAME like 41)
- Pramel43 (PRAME like 43)
- Pramel44 (PRAME like 44)
- Pramel46 (PRAME like 46)
- Pramel53 (PRAME like 53)

Genes annotated directly: part of, IBA (25):
- Zswim8 (zinc finger SWIM-type containing 8)
- Pramel26 (PRAME like 26)
- Oog3 (oogenesin 3)
- Pramel18 (PRAME like 18)
- Lrrc75a (leucine rich repeat containing 75A)
- Pramel51 (PRAME like 51)
- Pramel25 (PRAME like 25)
- Oog1 (oogenesin 1)
- Pramel1 (PRAME like 1)
- Pramel38 (PRAME like 38)
- Zyg11a (zyg-11 family member A, cell cycle regulator)
- Pramel35 (PRAME like 35)
- Pramel47 (PRAME like 47)
- Pramel7 (PRAME like 7)
- Pramel33 (PRAME like 33)
- Zswim5 (zinc finger SWIM-type containing 5)
- Pramel42 (PRAME like 42)
- Pramel22 (PRAME like 22)
- Zswim4 (zinc finger SWIM-type containing 4)
- Oog2 (oogenesin 2)
- Pramel29 (PRAME like 29)
- Pramel45 (PRAME like 45)
- Pramel23 (PRAME like 23)
- Zswim6 (zinc finger SWIM-type containing 6)
- Pramel14 (PRAME like 14)

Genes annotated directly: part of, ISO (5):
- Pramel20 (PRAME like 20)
- Pramel13 (PRAME like 13)
- Pramel5 (PRAME like 5)
- Pramel32 (PRAME like 32)
- Pramel12 (PRAME like 12)

Identifier: GO:0031462
Synonyms: CDL2 complex; CRL2 complex; cullin-RING ligase 2
Parent terms: is a cullin-RING ubiquitin ligase complex
